Nr1d2 (nuclear receptor subfamily 1, group D, member 2) (part 2 of 2)
Mus musculus, UniBind robust binding sites

Method: ChIP-seq peaks with a well-placed motif match, within 1000 bases of a transcription start site; from most of the collection's experiments

Genes with a site, most supported first, continued:
Morn5, Ndufa8, Rc3h2, Rabgap1, Zbtb26, Zbtb6, Strbp, Dennd1a, ENSMUSG00000083722, ENSMUSG00000085201, Nr6a1, Arpc5l, Ppp6c, Kynu, Qtman, Orc4, Mbd5, Epc2, Mmadhc, Gm13483, Arl6ip6, Prpf40a, ENSMUSG00000087040, ENSMUSG00000084938, 4930555B11Rik,
Wdsub1, Gm13574, Tank, Ifih1, Gm13576, Grb14, Ttc21b, ENSMUSG00000109667, Nostrin, Abcb11, Lrp2, Phospho2, Cfap210, Gm13632, Dcaf17, Mettl8, Pdk1, Ola1, Scrn3, Cirsr, Atf2, Atp5mc3, Lnpk, ENSMUSG00000087205, Mtx2,
Nfe2l2, E030042O20Rik, Agps, Ift70b, Rbm45, Cwc22, Dnajc10, Dusp19, Itgav, Or9m1b, Mtch2, Kbtbd4, Ndufs3, Arfgap2, F2, Harbi1, Atg13, Dgkz, ENSMUSG00000087018, Pex16, Ext2, Hsd17b12, ENSMUSG00000075020, Ttc17, 2810002D19Rik,
Api5, Gm13905, Commd9, Ldlrad3, Trim44, Gm13996, Caprin1, Lmo2, Fbxo3, 4931422A03Rik, A930018P22Rik, Hipk3, Gm13885, Tcp11l1, Depdc7, Prrg4, Eif3m, Them7, Elp4, Immp1l, Kif18a, Lin7c, Ccdc34, Emc7, ENSMUSG00000087106,
Cdin1, Gm13977, Spred1, Fam98b, Bmf, Inafm2, Knstrn, Bahd1, Rpusd2, Rad51, Vps18, Ino80, Mapkbp1, Gm28042, ENSMUSG00000087458, Jmjd7, Ehd4, Tmem87a, Ganc, Zfp106, Snap23, Haus2, Lrrc57, Ubr1, Mapda,
Lcmt2, Map1a, Pdia3, Catsper2, Serf2, Hypk, Serinc4, Eif3j1, ENSMUSG00000104603, Spg11, Sord, Sqor, Dut, Cep152, Gabpb1, ENSMUSG00000098024, Blvra, Ncaph, Snrnp200, 1810024B03Rik, Ciao1, Tmem127, Stard7, ENSMUSG00000103957, Adra2b,
Mrps5, Zfp661, Bcl2l11, Zc3h8, Zc3h6, Gm10762, Ttl, ENSMUSG00000087151, Polr1b, Chchd5, Ckap2l, Gm14023, Snrpb, Idh3b, Vps16, Pced1a, Mrps26, 4930473A02Rik, Ubox5, Fastkd5, Lzts3, Spef1, Cdc25b, Ap5s1, Pank2,
Cds2, Gpcpd1, Shld1, Gm38455, Chgb, Crls1, Gm14104, Tmx4, Jag1, Macrod2, Snrpb2, Dstn, Snx5, Mgme1, Kat14, Pet117, Zfp133-ps, Dtd1, Ralgapa2, Kiz, Foxa2, Gzf1, Cst3, Apmap, Fkbp1a,
ENSMUSG00000087433, Fam110a, Srxn1, Csnk2a1, 6820408C15Rik, Zcchc3, ENSMUSG00000084935, Mcts2, Bcl2l1, Kif3b, Efcab8, Cdk5rap1, Snta1, Actl10, Chmp4b, 2310005A03Rik, Dynlrb1, Map1lc3a, Pigu, Mir695, Trp53inp2, Acss2, Trpc4ap, Mmp24os1, Cep250,
Ergic3, 6430550D23Rik, Spag4, Cpne1, Rbm12, Gm28036, Rbm39, Epb41l1, Aar2, Dlgap4, Gm14169, Rab5if, Dsn1, Samhd1, Rpn2, Mroh8, Manbal, Src, Ctnnbl1, Tti1, Rprd1b, Lbp, Gm23925, Snhg17, Mafb,
Plcg1, Sgk2, Gm11454, Fitm2, ENSMUSG00000053353, Hnf4aos, Ttpal, Serinc3, 0610039K10Rik, Sys1, Gm14302, Gm20458, Acot8, Zswim3, Zswim1, Pcif1, Zfp335, Zfp335os, Ncoa5, Slc35h1, Gm14437, Trp53rka, ENSMUSG00000085129, Trp53rkb, Arfgef2,
Cse1l, Slc9a8, Ube2v1, Cebpb, Gm14321, ENSMUSG00000087684, Ripor3, Gm14236, Gm14235, ENSMUSG00000087648, Adnp, Mocs3, Dpm1, ENSMUSG00000093752, Pfdn4, Gm16796, ENSMUSG00000087382, Zbp1, Rab22a, Ppp4r1l-ps, Stx16, Ctsz, Atp5f1e, Cdh4, Taf4,
4921531C22Rik, Lsm14b, Psma7, Ss18l1, Adrm1, Cables2, Slco4a1, Dido1, Slc17a9, Ythdf1, Helz2, Gmeb2, Zgpat, Arfrp1, Uckl1, Zfp512b, Pcmtd2, ENSMUSG00000103881, Zfhx4, Pex2, Il7, Gm16685, Mrps28, Zbtb10, Pag1,
Zfand1, E2f5, Rbis, Ythdf3, Mtfr1, Pde7a, ENSMUSG00000082766, Cp, Tbl1xr1, Gm43672, Naaladl2, Fndc3b, Pld1, Slc2a2, Mecom, ENSMUSG00000085702, ENSMUSG00000065361, ENSMUSG00000102505, Mynn, Sec62, ENSMUSG00000097786, Gm2979, Prkci, Skil, Zmat3,
Zfp639, Ndufb5, Mrpl47, Ttc14, ENSMUSG00000106584, Fxr1, Gm43077, Ccna2, Afg2a, Nudt6, Plk4, Jade1, D3Ertd751e, Sclt1, Noct, Elf2, Ndufc1, Naa15, Rab33b, Gm38160, Cog6, Wwtr1, Commd2, 1700007F19Rik, ENSMUSG00000104586,
Tsc22d2, Serp1, Eif2a, Selenot, Mbnl1, Dhx36, Mme, Miso1, Ssr3, ENSMUSG00000048916, Tiparp, 4931440P22Rik, Ccnl1, Gm37305, ENSMUSG00000103641, Rarres1, Trim59, Sptssb, Rapgef2, 6430573P05Rik, Fnip2, 4930589L23Rik, Etfdh, 4930579G24Rik, Tmem144,
Fgg, ENSMUSG00000102595, Fga, Fgb, Tmem131l, Gatb, ENSMUSG00000085527, Glt28d2, Gm37240, ENSMUSG00000106508, Sh3d19, Rps3a1, Gm37933, Dclk2, Hdgf, Gpatch4, Cct3, Tsacc, Smg5, Sema4a, Lmna, Ubqln4, Lamtor2, Khdc4, Gm43714,
Msto1, Ash1l, Dap3, Mtx1, Muc1, Dpm3, Efna1, Zbtb7b, Gm15417, Cks1b, Shc1, Pmvk, Gm55835, Il6ra, Gm42809, Rab13, Rps27, Jtb, Crtc2, Ints3, Chtop, S100a13, S100a1, Tchhl1, Mrpl9,
Oaz3, Snx27, Zfp687, ENSMUSG00000085956, Psmd4, Vps72, Lysmd1, Scnm1, Mir8099-1, Gabpb2, Gm16740, Setdb1, Arnt, Ensa, Mcl1, Rprd2, Mrps21, C920021L13Rik, Aph1a, Ca14, Sf3b4, ENSMUSG00000097204, H2ac18, Gm20634, Hjv,
Polr3gl, Rnf115, Polr3c, Chd1l, Gm43075, Fmo5, Sec22b, Gm15999, Hsd3b8, Gm9678, Hsd3b5, Wars2, Atp1a1, Csde1, Nras, Dennd2c, Lrig2, Slc16a1, Mov10, Ddx20, Rap1a, Wdr77, Atp5pb, Gm42890, Gm43071,
Lrif1, A630076J17Rik, Rbm15, Ahcyl1, Gstm7, Gstm2, ENSMUSG00000087357, Gstm4, Ampd2, Gm12500, Gnai3, Cyb561d1, Atxn7l2, Sars1, Prpf38b, Rnpc3, Dph5, A930005H10Rik, Sass6, Trmt13, Slc35a3, Gm10652, Rwdd3, Alg14, Cnn3,
A730020M07Rik, F3, Gm43823, Abcd3, Arhgap29, Gclm, ENSMUSG00000057359, Mir760, ENSMUSG00000105057, Fabp2, Sec24d, Mettl14, Snora24, ENSMUSG00000104960, Camk2d, ENSMUSG00000086679, Larp7, Zgrf1, Ap1ar, Gm43653, ENSMUSG00000106437, Enpep, Elovl6, Gm35986, Egf,
Gar1, Pla2g12a, Casp6, Etnppl, Ostc, Rpl34, Gm42997, Hadh, Cyp2u1, ENSMUSG00000097761, Aimp1, Tbck, Ppa2, Gm43254, Tet2, Gm42567, Cisd2, Ube2d3, 4930539J05Rik, Manba, Slc39a8, Ppp3ca, Mttp, Trmt10a, Gm16559,
Adh6-ps1, Adh4, Eif4e, Mir1956, Gbp3, Kyat3, Gm15540, Pkn2, 9530052C20Rik, Gm43646, Selenof, Hs2st1, Ccn1, ENSMUSG00000097183, 2410004B18Rik, Lpar3, Ssx2ip, Ctbs, Spata1, Gng5, Rpf1, Ptgfr, Dnajb4, Fubp1, Usp33,
Rabggtb, ENSMUSG00000065463, Gm24494, Gm43400, Acadm, Cryz, Tyw3, Zranb2, ENSMUSG00000105834, Ankrd13c, Rps20, Gm24016, Plag1, Chchd7, Ubxn2b, Plekhf2, Ndufaf6, Trp53inp1, ENSMUSG00000086103, Gm11844, Necab1, Nbn, Ripk2, Parail, ENSMUSG00000086071,
Ttpa, Fbxl4, Mms22l, Ndufaf4, Ufl1, Map3k7, Bach2os, Ube2j1, 4933421O10Rik, Pnrc1, Rars2, Orc3, Slc35a1, Zfp292, C9orf72, ENSMUSG00000084828, Ndufb6, Gm12391, Smu1, Ubap2, Kif24, Nudt2, Rpp25l, Dctn3, Galt,
Fancg, Pigo, Stoml2, Atosb, ENSMUSG00000096974, Rusc2, Tesk1, Tln1, Creb3, Hint2, Fam221b, Tmem8b, Clta, Gne, Rnf38, Melk, Zcchc7, 1700055D18Rik, Tomm5, Dcaf10, Xpa, Trmo, Nans, Alg2, Sec61b,
Erp44, Invs, Zfp189, Mrpl50, Smc2, Smc2os, Abca1, Lexis1, Mexis, Rad23b, Gm12506, D630039A03Rik, Dnajc25, ENSMUSG00000092345, Susd1, Hsdl2, Prpf4, Cdc26, Pole3, 4933430I17Rik, Ambp, Mir455, ENSMUSG00000065913, ENSMUSG00000083943, Gm11225,
Dmac1, Ptprd, Zdhhc21, Snapc3, Plin2, Dennd4c, Acer2, Focad, Mtap, Caap1, Plaa, Fggy, Patj, Dock7, Ror1, Ube2u, Gm24468, E130102H24Rik, Mier1, Dnai4, Gm12718, C8a, Prkaa2, Plpp3, Gm12731,
Pcsk9, Tmem61, Ttc4, Ssbp3, Yipf1, Ndc1, Cpt2, Zyg11a, Gpx7, Orc1, Prpf38a, Zfyve9, Eps15, Rnf11, Cdkn2c, Stil, Efcab14, Faah, Nsun4, Lrrc41, Uqcrh, Ipp, Ccdc17, C530005A16Rik, Plk3,
Dmap1, Hyi, Tie1, 2610528J11Rik, Ebna1bp2, Cfap57, Or13p10, Zfp691, Ybx1, Gm37817, Ppih, Ccdc30, Ppcs, Zmynd12, Foxj3, Frg2f1, Hivep3, Zfp69, Trit1, Ndufs5, Akirin1, Mycbp, ENSMUSG00000054304, Sf3a3, Oscp1,
Mnmip1, Map7d1, Adprs, Ago1, Clspn, Psmb2, Sfpq, Zmym6, Zcchc17, Snrnp40, Mecr, Srsf4, Trnau1ap, Dnajc8, Rpa2, Wasf2, Tmem222, Wdtc1, Nr0b2, Gpn2, Arid1a, Rps6ka1, Ubxn11, Cep85, Cnksr1,
Zfp593, Pdik1l, Extl1, Pafah2, Paqr7, Man1c1, Ldlrap1, Tmem50a, Clic4, ENSMUSG00000085002, Gm12991, Stpg1, Il22ra1, Srsf10, Pnrc2, Lypla2, Pithd1, Eloa, ENSMUSG00000059291, Tcea3, Hnrnpr, Zbtb40, ENSMUSG00000101493, Ece1, Ddost,
Pink1, ENSMUSG00000098364, Mul1, Camk2n1, Otud3, Tmco4, Akr7a5, Slc66a1, ENSMUSG00000092909, Gm52956, Ubr4, Iffo2, Klhdc7a, Mir2139, Gm13021, ENSMUSG00000086159, Rcc2, Crocc, Szrd1, Fbxo42, Cplane2, ENSMUSG00000103366, Gm13074, Zbtb17, Spen,
ENSMUSG00000048406, Tmem82, Slc25a34, Ddi2, Dnajc16, Efhd2, Gm29367, Prdm2, Vps13d, ENSMUSG00000082248, ENSMUSG00000093975, Camta1, Dnajc11, Phf13, Klhl21, Gm9768, Zbtb48, ENSMUSG00000098385, Icmt, Rpl22, Prxl2b, Pank4, Pex10, Rer1, Morn1,
Faap20, Prkcz, Nadk, Ssu72, Atad3a, Atad3aos, Aurkaip1, Ints11, Cptp, Ube2j2, Sdf4, B3galt6, Plekhn1, Noc2l, Cdk6, Gatad1, Krit1, Ankib1, Cldn12, Steap1, Abcb1a, Abcb4, ENSMUSG00000114430, Tmem243, Dmtf1,
Ptpn12, Gsap, Fam185a, Ccdc146, Gm42509, Srpk2, Rint1, Nup42, Fastk, Tmub1, ENSMUSG00000105858, Abcf2, Nub1, Rheb, Prkag2os1, Prkag2, 2900005J15Rik, 1700096K18Rik, Xrcc2, Paxip1, Gm26608, Rbm33, Lmbr1, ENSMUSG00000097561, Nom1,
Ube3c, Hadha, Hadhb, Mir1960, Selenoi, Cenpa, Agbl5, Ost4, ENSMUSG00000101678, Gtf3c2, Eif2b4, Snx17, Ppm1g, Gckr, Slc4a1ap, Supt7l, Rbks, Babam2, Gm43852, Prr14l, Spon2, Ctbp1, Maea, Fam53a, ENSMUSG00000097271,
Slbp, ENSMUSG00000106834, Tmem129, Tacc3, Fgfr3, Letm1, Nelfa, Rnf4, Fam193a, Tnip2, Nop14, Grk4, Htt, Hgfac, Tada2b, Cfap184, Tbc1d14, Mrfap1, Man2b2, Tmem128, Slc2a9, Cpeb2, Gm7854, Cd38, Tapt1,
Gm42984, Qdpr, Med28, Anapc4, Smim20, Rbpj, Stim2, Pgm2, Gm43837, ENSMUSG00000097668, Wdr19, Rfc1, Ube2k, Gm42729, Pds5a, N4bp2, ENSMUSG00000106978, Gm43323, Rbm47, Apbb2, Atp10d, Slain2, ENSMUSG00000052154, Fryl, Dcun1d4,
Lrrc66, Snora26, Gm43416, Scfd2, Fip1l1, Chic2, Clock, Gm7467, Aasdh, Srp72, Ugt2b34, Ugt2b35, Ugt2b36, Sult1b1, Utp3, Grsf1, Gc, Cox18, Albfm1, ENSMUSG00000106863, Cxcl1, Rchy1, Thap6, Uso1, Cxcl10,
Nup54, Mir6415, Fam47e, Shroom3, Septin11, Gm43173, 2010109A12Rik, Ccni, Ccng2, Bmp2k, Gm9484, ENSMUSG00000045238, Cfap299, ENSMUSG00000089809, Hnrnpd, Sec31a, 5430416N02Rik, ENSMUSG00000098711, ENSMUSG00000098793, Gm42690, Lin54, ENSMUSG00000088742, Coq2, Abraxas1, Gm43514,
Gpat3, Wdfy3, ENSMUSG00000106492, ENSMUSG00000106586, Nudt9, Gm43545, Gbp10, Gm43302, Gbp6, Gbp11, Lrrc8d, Gm32921, Cdc7, 1700028K03Rik, Gm43592, Mtf2, Ccdc18, Tmed5, Slc49a3, Slc26a1, Crlf2, Chfr, Golga3, ENSMUSG00000086247, Fbrsl1,
Gm42596, Galnt9, Ddx51, Noc4l, Pus1, Pitpnb, ENSMUSG00000099219, Gm27680, Gm43119, Tpst2, Tfip11, Srrd, Hps4, Crybb3, 2900026A02Rik, Ficd, Sart3, Iscu, Coro1c, Usp30, Acacb, Kctd10, Ube3b, Mmab, Mvk,
Tchp, Git2, Oasl1, Gm13822, Hnf1a, Sppl3, Mlec, Cabp1, Coq5, ENSMUSG00000086849, Pxn, Rab35, 1110006O24Rik, Prkab1, Suds3, Taok3, Gm3786, Rfc5, ENSMUSG00000086075, Fbxo21, ENSMUSG00000088085, Tbx3, Sdsl, Slc8b1, Ddx54,
Rita1, Hectd4, Naa25, Tmem116, Erp29, Mapkapk5, Adam1a, Gm42878, Acad12, Acad10, Brap, Gm42866, Pheta1, ENSMUSG00000104719, Vps29, Rad9b, Fam216a, Gpn3, Arpc3, P2rx4, Camkk2, Gm43684, Rnf34, Tmem120b, Gm38102,
4932422M17Rik, Gm43409, Psmd9, Bcl7a, ENSMUSG00000087336, Vps33a, Zcchc8, Kntc1, Rsrc2, Ccdc62, Ogfod2, ENSMUSG00000085433, Mphosph9, Mtrfr, Sbno1, ENSMUSG00000099144, Kmt5a, Rilpl2, Tmed2, Gtf2h3, Eif2b1, Atp6v0a2, ENSMUSG00000104932, Aacs, Stx2,
Nipsnap2, Psph, Cct6a, Chchd2, Tpst1, Rabgef1, Tmem248, Gm6598, Sbds, Tyw1, Castor2, Gm15627, Rcc1l, B230377A18Rik, Gtf2i, Gtf2ird1, Gm42882, Rfc2, Eif4h, Tmem270, Wbscr25, Abhd11, Gm43372, Baz1b, Rhbdd2,
Por, Tmem120a, Styxl1, Mdh2, Hspb1, Ssc4d, Polr2j, Lrwd1, Alkbh4, Cux1, Plod3, Znhit1, Serpine1, Ufsp1, Mir8116, Srrt, Pop7, 9130604C24Rik, Epo, Gnb2, ENSMUSG00000090873, Actl6b, Mospd3, ENSMUSG00000105408, Pcolce,
Ppp1r35, Cops6, Ap4m1, Mcm7, ENSMUSG00000089783, Gm43645, Dnaaf5, ENSMUSG00000086873, Get4, Cox19, Mafk, Psmg3, Gm26938, Mrm2, Nudt1, Gna12, Wipi2, Fbxl18, Actb, Rnf216, Ints15, Gm42501, Zdhhc4, ENSMUSG00000089889, Kdelr2,
Gm20635, Rac1, Usp42, Eif2ak1, Bri3, Trrap, Arpc1b, Atp5mf, Cyp3a11, Cyp3a25, Cyp3a59, Rnf6, Gm15739, Rpl21, Urad, Pomp, Ubl3, Gm15408, Uspl1, Mm2pr, Hsph1, Brca2, N4bp2l1, Gm43598, Gm42642,
Vps50, Gng11, Bet1, Casd1, Pdk4, Gm20619, Mios, Rpa3, Umad1, Gm45062, Gm8428, Coxfa4, Tmem106b, Samtor, Smim30, 1110019D14Rik, Mdfic, Gm36503, Met, Lsm8, ENSMUSG00000106874, Tspan12, Gm30270, Aass, Ndufa5,
Asb15, ENSMUSG00000043340, Gm42547, Snd1, Calu, Zc3hc1, Klhdc10, Chchd3, Exoc4, Lrguk, Cald1, Tmem140, Cyren, Stmp1, Akr1d1, D630045J12Rik, Ubn2, Fmc1, Hipk2, Kdm7a, Gm49041, Adck2, Casp2, Zyx, 2010310C07Rik,
Epha1, ENSMUSG00000094557, Zfp212, Zfp777, Krabd3, Gm16630, Zfp467, Lrrc61, Rarres2, Repin1, Gm44965, Zfp775, ENSMUSG00000108117, Tra2a, Cycs, 5430402O13Rik, Mir148a, Hibadh, Gm24355, Tax1bp1, Gm43966, ENSMUSG00000108060, Plekha8, Znrf2, Nod1,
Inmt, Avl9, Nt5c3, Vmn1r4, ENSMUSG00000092903, Pyurf, Mad2l1, Gng12, ENSMUSG00000053442, Gadd45a, E230016M11Rik, Thnsl2, Fabp1, Rmnd5a, Mrpl35, Polr1a, Ptcd3, ENSMUSG00000108371, 0610030E20Rik, Gm45051, Tmem150a, Rnf181, Vamp8, Mat2a, Particl,
ENSMUSG00000072999, ENSMUSG00000107440, Mrpl19, Gm44202, Pole4, ENSMUSG00000079511, Ccdc142, Mrpl53, ENSMUSG00000087578, Mogs, Rtkn, Mob1a, Bola3, Tet3, Dguok, Nagk, Sfxn5, Smyd5, Nat8f2, Nat8b-ps, Timcc, Snrpg, Tia1, C87436, ENSMUSG00000101655,
Snrnp27, Gmcl1, Gm44036, Aak1, 2610306M01Rik, Nfu1, Gfpt1, Gm44418, Cnbp, ENSMUSG00000107798, Copg1, Hmces, Gm26636, Rpn1, Eefsec, ENSMUSG00000107561, Ruvbl1, Gm44170, Gm43999, Abtb1, Gm15612, Chchd6, Chst13, Uroc1, Cfap100,
Gm45901, Aldh1l1, Tmem43, Chchd4, Xpc, Lsm3, Gm45217, ENSMUSG00000108784, Ccdc174, Gm44712, Mrps25, Rbsn, Lrig1, Mitf, Crbn, Setmar, Rpl36-ps12, Sumf1, Gm44101, Srgap3, Gm44081, Thumpd3, Gm43868, Camk1, Rpusd3,
Emc3, Fancd2, Gm43912, Sec13, Tamm41, Pparg, Raf1, ENSMUSG00000107994, Tmcc1, Washc2, 9530062K07Rik, Zfand4, Marchf8, Gm44957, Gm45083, Hnrnpf, Gm43863, Bms1, Ankrd26, Wnt5b, Rad52, ENSMUSG00000097831, Kdm5a, Gm44014, Gm15856,
Slc6a13, Slc6a12, Mug7-ps, Clstn3, C1rl, Gm18840, Lpcat3, Phb2, Emg1, Ptpn6, Grcc10, Rnu7, Tpi1, ENSMUSG00000055818, Ptms, Zfp384, Ing4, Gm44597, ENSMUSG00000107761, Chd4, Mir7045, Nop2, Iffo1, Tapbpl, Ltbr,
Ndufa9, Parp11, ENSMUSG00000076327, Gm26160, Clec2d, Gabarapl1, ENSMUSG00000097675, Etv6, Gm17088, Lrp6, Borcs5, Crebl2, Gpr19, 2810454H06Rik, Lockd, Ddx47, Hebp1, Fam234b, Plbd1, Dera, Mgst1, ENSMUSG00000080921, Slco1b2, Pyroxd1, Gys2,
5330439B14Rik, Cmas, C2cd5, Mrps35, Rps9, Leng8, D030047H15Rik, Leng9, Ppp1r12c, Ppp6r1, Gm44878, Kmt5c, Ube2s, Zfp524, Fiz1, Gm44973, Epn1, Rasl2-9, Zfp787, Gm45841, Gm20715, Zfp606, Lig1, Zswim9, Kat6b-ps2,
Sult2a8, Kptn, Bbc3, Zc3h4, Tmem160, Gm29443, Ap2s1, Calm3, Ccdc61, Irf2bp1, Sympk, Foxa3, Dmwd, Six5, Fbxo46, Clasrp, Clptm1, Apoc2, Apoc4, Apoc2l, Apoc1, Nectin2, Pvr, ENSMUSG00000090075, Zfp180,
Zfp235, Zfp108, Zfp94, Zfp428, Irgq, Gm53033, Rps19, Arhgef1, Rabac1, Zfp574, Megf8, Bckdha, Exosc5, Ccdc97, Hnrnpul1, Gm50480, Egln2, Rab4b, Itpkc, Shkbp1, Sptbn4, Blvrb, Prx, ENSMUSG00000087371, Akt2,
Map3k10, Zfp607b, Zfp780b, Supt5, Rps16, Hnrnpl, Gm44702, Ech1, Psmd8, Yif1b, 2200002D01Rik, Spint2, Zfp84, Zfp30, Zfp790, Zfp74, ENSMUSG00000063623, Zfp568, Zfp14, Zfp260, 1700020L13Rik, Wdr62, ENSMUSG00000109049, Prodh2, Arhgap33,
Mir3569, Cox6b1, Rbm42, Haus5, Gm21982, Tmem147, Tmem147os, Hamp, Lsr, Fxyd1, Hpn, Uba2, Kctd15, Cebpg, ENSMUSG00000108333, ENSMUSG00000093153, Cebpa, Gm45091, Lrp3, Rhpn2, 1600014C10Rik, ENSMUSG00000108332, Pop4, Gm28453, Gm33989,
Zfp715, Etfb, Etfbl, Emc10, Garin5a, Vrk3, Zfp473, Ptov1, Fuz, Ap2a1, Irf3, Bcl2l12, Mir7054, Nosip, Prrg2, Pih1d1, Aldh16a1, Snrnp70, ENSMUSG00000076036, Bax, Dhdh, Plekha4, Ppp1r15a, 0610005C13Rik, Sphk2,
Rpl18, Kdelr1, Tmem143, Syngr4, Saa1, Gtf2h1, Hps5, Tsg101, Csrp3, Herc2, Gm34121, Gm27252, Klf13, Trpm1, Mtmr10, Gm45212, Fan1, Nsmce3, Tm2d3, Lrrk1, Asb7, Lins1, Lysmd4, 1700112J16Rik, Lrrc28,
Pgpep1l, Fam169b, ENSMUSG00000086628, Arrdc4, ENSMUSG00000109021, ENSMUSG00000099853, ENSMUSG00000087896, Det1, ENSMUSG00000108791, Mfge8, Abhd2, Pex11a, Wdr93, Mesp2, Anpep, Arpin, Sema4b, Vps33b, Furin, Gm44851, Gm15880, Pde8a, 3110040N11Rik, Gm45845, Gm45016,
Btbd1, Efl1, Saxo2, Tlnrd1, Fah, Tmem135, Gm44995, Gm44996, Picalm, 2310010J17Rik, Ccdc83, Tmem126b, Ccdc90b, Rab30, ENSMUSG00000074024, Nars2, C230038L03Rik, Ndufc2, Rsf1, Aamdc, Myo7a, Acer3, Uvrag, Gm45185, Dgat2,
Gdpd5, Rps3, Snord15a, Gm25409, Slco2b1, Xrra1, Spcs2, Gm18959, Ppme1, C2cd3, Ucp2, P2ry2, Gm20476, Gm45548, ENSMUSG00000110195, Numa1, Rnf121, Trim3, Taf10, Tpp1, Olfml1, Ppfibp2, Tmem9b, 4930431P19Rik, Dennd5a,
Zfp143, ENSMUSG00000073867, Swap70, Sbf2, Mical2, Parva, Tead1, ENSMUSG00000085945, Bmal1, Copb1, Psma1, Insc, Gm44777, Rps15a, Smg1, 4930583K01Rik, Gde1, Rexo5, Eri2, Anks4b, Pdzd9, ENSMUSG00000108935, Sdr42e2, Ubfd1, Ears2,
Ndufab1, Plk1, ENSMUSG00000086942, Aqp8, Il4ra, Spns1, Rabep2, Tufm, Atxn2l, Cln3, Sgf29, 2510046G10Rik, Sult1a1, ENSMUSG00000082922, Bola2, Slx1b, Aldoa, Gm57854, Tmem219, Kctd13, Pagr1a, Pagr1b, Maz, ENSMUSG00000064429, Qprt,
Zfp553, Zfp771, Dctpp1, Sephs2, Zfp768, Zfp747, Zfp764l1, Rnf40, Cfap119, Orai3, Hsd3b7, Gm45204, Zfp668, Gm21974, Vkorc1, Kat8, Fus, Mir3103, Tial1, Gm32816, Bag3, Tacc2, Pstk, Fam53b, Eef1akmt2,
Abraxas2, Zranb1, Uros, Bccip, Dhx32, Fank1, 9430038I01Rik, Glrx3, Ppp2r2d, Mapk1ip1, Bnip3, Gm9358, Lrrc27, Stk32c, Gm45328, Cfap46, Echs1, Mtg1, Or13s1-ps1, Cyp2e1, Pgghg, Ifitm3, Ptdss2, Hras, Lrrc56,
Rassf7, Phrf1, Cdhr5, Tmem80, Deaf1, Gatd1, Rplp2, Tspan4, Gm45416, Tollip, Mob2, Dusp8, ENSMUSG00000109958, Igf2, ENSMUSG00000101360, Nap1l4, Tnfrsf22, Nadsyn1, Dhcr7, Fadd, Insr, Pex11g, Mcoln1, Pnpla6, Trappc5,
Gm45231, Map2k7, Gm49320, Timm44, Gm7461, Gm6410, 3930402G23Rik, ENSMUSG00000109029, ENSMUSG00000110245, Naxd, Cars2, Atp11a, Mcf2l, F7, F10, Proz, Cul4a, Pcid2, Adprhl1, Cdc16, Cln8, 6820431F20Rik, 2610005L07Rik, Atp7b, Alg11,
Vps36, Thsd1, ENSMUSG00000097042, Vdac3, Dkk4, Golga7, Gm45412, Tcim, Tacc1, Nsd3, ENSMUSG00000084543, Ddhd2, Gm17484, Thap1, Zfp703, Adgra2, Brf2, Got1l1, Eif4ebp1, Mak16, Nrg1, Ppp2cb, Gsr, Gtf2e2, ENSMUSG00000049476,
Gm45817, Leprotl1, ENSMUSG00000054247, ENSMUSG00000109773, Dlc1, Slc7a2, Mtus1, ENSMUSG00000085445, F11, Cyp4v3, ENSMUSG00000084954, Lrp2bp, Ankrd37, Cfap97, Gm30931, Acsl1, Cdkn2aip, Wwc2, Aga, Hpgd, Aadat, Clcn3, ENSMUSG00000045746, Nek1, Cbr4,
Palld, Msmo1, Naf1, Nat2, Gm22018, Ints10, Atp6v1b2, Slc18a1, Zfp930, Zfp868, Zfp869, Zfp963, Ndufa13, Tssk6, Gatad2a, Borcs8, Rfxank, ENSMUSG00000079033, Tmem161a, Slc25a42, Klhl26, ENSMUSG00000110052, Uba52, Kxd1, Gdf15,
Pgpep1, Lsm4, Pde4c, Rab3a, Pik3r2, ENSMUSG00000100691, Mast3, Mir7240, Arrdc2, Ccdc124, Rpl18a, Map1s, Use1, Babam1, Ankle1, Mrpl34, Slc27a1, Pgls, Zfp882, Zfp617, Tpm4, Ap1m1, Klf2, Calr3, Mir7068,
Cherp, Sin3b, ENSMUSG00000110429, Mcm5, Nr3c2, ENSMUSG00000074235, Lsm6, Anapc10, Abce1, Gm45823, Ddx39a, Asf1b, Gm10644, Prkaca, Mir8111, Rfx1, Zswim4, Mri1, Yju2b, Gm50464, Gadd45gip1, Rad23a, Calr, ENSMUSG00000087685, Farsa,
Gcdh, Hook2, Trir, Mir7070, Cks1brt, Dnaja2, Itfg1, Phkb, Lonp2, N4bp1, ENSMUSG00000098434, Heatr3, ENSMUSG00000055968, Mir7071, Gm45640, Gm6658, Aktip, Gm45290, Ces1d, Ces1g, Gm45764, ENSMUSG00000093005, Nudt21, Ogfod1, Mt1,
ENSMUSG00000110524, Nlrc5, ENSMUSG00000097194, Pllp, Ciapin1, Coq9, Dok4, Gm31036, Usb1, Zfp319, Cfap20, Gins3, Setd6, Cnot1, 4930513N10Rik, ENSMUSG00000110661, Slc38a7, Dync1li2, ENSMUSG00000110630, Gm45843, Pdp2, Ces2a, Ces2c, Ces2e, ENSMUSG00000110479,
Gm45725, Ces3b, Cbfb, Phaf1, Hsf4, Enkd1, 4933405L10Rik, Tsnaxip1, Ranbp10, Nutf2, ENSMUSG00000110586, Edc4, Pskh1, Lcat, Dus2, Ddx28, Smpd3, Zfp90, Tango6, Utp4, Chtf8, Derpc, Vps4a, Gm16208, Terf2,
Mir7075, ENSMUSG00000102271, Psmd7, Txnl4b, Dhx38, Dhodh, Ist1, Vac14, St3gal2, Ddx19a, Znrf1, Zfp1, Kars1, Terf2ip, Wwox, Maf, Gm45733, Atmin, Gcsh, Bco1, ENSMUSG00000110459, Hsd17b2, Hsbp1, Mlycd, Osgin1,
Atp2c2, 6430548M08Rik, ENSMUSG00000080549, Clmb, Cox4i1, Emc8, Gm27021, Mthfsd, ENSMUSG00000097812, Ca5a, Zfpm1, Zc3h18, Snai3, Piezo1, Aprt, Gm10612, Gm45893, Ankrd11, 2810013P06Rik, Rpl13, ENSMUSG00000064450, Cdk10, Spata2l, Def8, Afg3l1,
Nup133, Gm45890, Gm24459, Pgbd5, 2310022B05Rik, Arv1, Ttc13, Fsaf1, Gnpat, Sprtn, Exoc8, Tsnax, Coa6, ENSMUSG00000110498, Gm31718, Pard3, Nrp1, Mir1903, Itgb1, Cwf19l2, Kbtbd3, Aasdhppt, Dync2h1, Tmem123, Birc3,
Cfap300, Cep126, Gm47334, Mtmr2, Med17, Bkgd, Chordc1, Gm7769, Zfp560, ENSMUSG00000110910, Ppan, Eif3g, S1pr2, Mrpl4, Icam1, Fdx2, Gm49373, Raver1, ENSMUSG00000086016, ENSMUSG00000111497, Tyk2, Cdc37, ENSMUSG00000097439, S1pr5, Gm48303,
Atg4d, Cdkn2d, Ilf3, ENSMUSG00000110915, Tmed1, Carm1, Yipf2, Timm29, Kank2, Angptl8, Rgl3, Acp5, Zfp872, Zfp809, Gm48478, Anln, Rp9, Dpy19l1, Gm47772, Eepd1, Gm25346, Zbtb44, ENSMUSG00000111673, Aplp2, ENSMUSG00000111771,
Ets1, St3gal4, 4930581F22Rik, Tirap, Rpusd4, Sir2l1, Hspa8, Gm48710, Mir100hg, Arhgef12, D630033O11Rik, Nectin1, A030010E16Rik, Usp2, Cbl, Nlrx1, H2ax, ENSMUSG00000105072, Gm48853, Hyou1, ENSMUSG00000111088, Slc37a4, Mir7085, Ddx6, Arcn1,
Ift46, Tmem25, Gm48702, Kmt2a, ENSMUSG00000110773, Mpzl2, Scn4b, Pcsk7, Rnf214, Apoc3, Apoa5, Bud13, Cadm1, Rexo2, Gm5617, Rbm7, Zbtb16, Usp28, Bco2, Il18, Tex12, Dlat, Dixdc1, Alg9, Rdx,
ENSMUSG00000099213, Dmxl2, Idh3a, Fbxo22, Etfa, Rcn2, Imp3, Ptpn9, Man2c1, Man2c1os, Cox5a, Fam219b, ENSMUSG00000097445, Scamp2, Csk, Mir6385, Stoml1, Neo1, Bbs4, Arih1, ENSMUSG00000111147, Rplp1, Paqr5, Cln6, Gm24526,
ENSMUSG00000094201, 2300009A05Rik, Gm16759, Lctl, Uchl4, Map2k1, Ints14, Parp16, Clpx, Gm16218, Pdcd7, Slc51b, Mtfmt, Plekho2, Oaz2, Snx22, Herc1, Aph1b, Aph1c, Gm17098, Bnip2, Gm28731, Gtf2a2, Gm47233, Myo1e,
Mindy2, Gm10642, Adam10, ENSMUSG00000111631, Lipc, Polr2m, ENSMUSG00000098294, Mapk6, 4933433G15Rik, Leo1, Gclc, Gm23609, Cilk1, Mto1, Gm17324, Gm47430, Slc17a5, Cox7a2, Myo6, Phip, Ibtk, ENSMUSG00000103715, Ube3d, Dop1a, Me1,
A330041J22Rik, Cyb5r4, 9430037G07Rik, 9330159M07Rik, Gm26611, Gm38091, Ctsh, Gm22717, Plscr1, U2surp, Gm28424, ENSMUSG00000100825, Atr, 1700065D16Rik, Rnf7, ENSMUSG00000102097, Pxylp1, Rbp1, Nck1, Stag1, Pccb, Msl2, Ppp2r3a, Cep63, Anapc13,
Amotl2, Slco2a1, Trf, Nphp3, Gm33054, Uba5, Acad11, ENSMUSG00000099773, Dnajc13, Gm37563, Mrpl3, Pik3r4, Glyctk, Wdr82, Dusp7, Abhd14b, Abhd14a, Rad54l2, Dcaf1, Manf, ENSMUSG00000090207, Cish, Gm17040, Hemk1, Rassf1,
Ifrd2, Gm16343, Rbm5, Mon1a, Uba7, Inka1, ENSMUSG00000088955, Ip6k1, 4930535L15Rik, Gmppb, Rnf123, Mst1, Bsn, Gm37247, Nicn1, Amt, Usp4, Klhdc8b, Ccdc71, Qrich1, Arih2, Slc25a20, Ip6k2, Gm23034, Tmem89,
Uqcrc1, Ccdc51, Tma7, Cdc25a, Dhx30, Scap, Ptpn23, Kif9, Klhl18, Nbeal2, Ccdc12, Gm42470, Als2cl, Tmie, Gm10030, Gm36251, Pdcd6ip, Dync1li1, Cmtm6, Cmtm8, Gpd1l, Tgfbr2, Azi2, Golga4, Oxsr1,
Myd88, Xylb, Eif1b, D830035M03Rik, 1700020M21Rik, Ctnnb1, Ulk4, ENSMUSG00000110863, Nktr, Higd1a, ENSMUSG00000111079, Gask1a, Gm47122, Abhd5, Tcaim, Zfp445, Cdcp1, Limd1, Sacm1l, Flicr, Ppp1r3f, Gm14493, Med14, Gm14634, Cask,
Maob, Gm14636, Il13ra1, Slc25a5, Ndufa1, Rnf113a1, Zbtb33, Cul4b, Slc25a14, Mmgt1, Rbmx, Mtm1, Mtmr1, Idh3g, Ssr4, Hcfc1, Irak1, Mir718, Mir5132, Emd, Rpl10, Tafazzin, Dnase1l1, ENSMUSG00000015290, Slc10a3,
Dkc1, Mpp1, Mtcp1, Brcc3, Cmc4, Pola1, Fam90a1b, Apoo, Yipf6, Efnb1, Igbp1, Ogt, Rps4x, Jpx, Rlim, Abcb7, Diaph2, Tceal9, Amot, Gnl3l, Phf8, Shroom2, Ubqln2, Sat1, Rps6ka3,
Pdha1, Zrsr2, Rab9, Tceanc, Msl3, Uty
